nuclear part (part 1 of 2)
Homo sapiens, Harmonizome dataset COMPARTMENTS Text-mining Protein Localization Evidence Scores

Any constituent part of the nucleus, a membrane-bounded organelle of eukaryotic cells in which chromosomes are housed and replicated. (Gene Ontology, GO_0044428)

Set type: cellular component
Association: protein-cellular component associations from automated text-mining of biomedical literature
Measurement: association by text-mining

Genes (4958):
CD4, TP53, LMNA, CDC20, PML, CDK9, EMD, FBLL1, NUCLEOLIN, MRE11, ATM, SRSF2, CCNT1, NPM1, H3-3B, H3-3A, H3-7, COIL, SP100, RAD50, RAD51, SMARCA4, APOBEC3G, BRCA1, MARS1,
HBE1, PCNA, PRKN, MLH1, IFNA1, KRAS, HNRNPC, SNRNP70, CCR5, SMARCA2, EZH2, HNRNPDL, PRC1, SNRPA, XPO1, DAXX, SMN2, U2AF2, NUP153, MCM7, MCM2, COPS5, HDAC9, BMI1, FANCD2,
LMNB1, LBR, TAT, HEXIM1, NUP98, CDK1, MSH2, TOP1, SRSF1, CDC6, H2AX, HDAC1, CDK2, CDC45, PTTG1, BRCA2, CHEK1, RANBP2, DDX19B, CD79A, MDM2, TERT, CBS, PRKDC, UBTF,
RAN, SMARCB1, CDKN2A, SMN1, BANF1, NUP214, TERF1, NXF1, PRPF19, H4C3, H4C2, H4C1, H4C5, H4C4, H4C12, H4C11, H4C9, H4C8, H4C15, H4C6, H4C13, H4C16, H4C14, SYCP3, TRIM21,
CDC27, POLI, RPA2, HSPA4, LMNB2, WRN, CCNB1, CDT1, NSMF, GMNN, FBXO5, SUZ12, SPO11, CDC14A, FANCA, RAD52, HNRNPA1, ASXL1, TNF, TINF2, TPR, DNAH8, RAF1, NUTF2, ERVW-1,
ATR, RAE1, TOPBP1, ATRIP, SUMO2, NUP62, NUP107, RGPD3, RING1, SUMO3, PMS2, STN1, XPA, AICDA, NPB, CUL1, SUPT5H, RNASE1, POT1, CDK8, CUL5, SYNE1, CDK7, CPSF1, RANGAP1,
SUN1, NUMA1, ZMPSTE24, SATB1, DHX8, LEMD3, BRD4, SNRPD1, RIGI, SKP1, KAT2B, XRCC6, TLR3, BUB1B, MSH6, ESR1, CHD4, H2BC26, H2BC18, H2BC9, RFC4, H2BC5, H2BC7, H2BC4, DICER1,
H2BC1, RFC1, FANCC, SETD1A, LGALS4, CD34, RPA1, MSH3, FZR1, CASP3, RFC3, ERCC1, BCL6, RNASEH2A, RFC5, MX1, H2AC18, H2AC19, TBP, H2AC20, CPSF3, PRPF8, DDX47, IL2, HNRNPU,
RFC2, KAT5, H2AB2, CD38, MTA1, ELOB, TARBP2, RARA, MACROH2A2, IRF3, RNF4, H2AJ, H2AC17, H2AC14, H2AC7, H2AC12, PLK1, H2AC11, H2AB1, MACROH2A1, PARP1, H2AC8, H2AC4, ALOX5, H2AZ2,
CREBBP, YY1, CDC5L, CDKN1A, GLB1, SMARCC1, CXCL10, DNTT, ERCC4, JUN, ESPL1, REM2, CUL2, SH2D3A, EXO1, MYC, SYCP1, CDA, CCND1, SKP2, RTF1, TAF8, PTBP1, NCAM1, NR3C1,
DDB1, CD68, DHX15, ZBTB16, FANCI, SUMO1, RAD9A, HDAC2, STAT1, PCGF2, HLA-B, ANAPC11, ZKSCAN7, INS, XPC, AR, ERCC5, SF3A2, RNPS1, MSL2, RBX1, SMARCA5, PRPF3, FANCM, BARD1,
NUP133, CSN1S1, MUS81, HDAC3, SETD2, EFTUD2, ATRX, RANBP1, PSIP1, UBE2S, SYP, ENO2, CDC16, SIN3A, FOS, CSTF2, TRRAP, GTF2B, SLU7, NBN, ELOC, EED, NUP88, MTA2, BST2,
DROSHA, LIG4, AKT1, DDX20, SUPT4H1, MAGOHB, MATR3, CCL3, RAD17, MED12, TREX2, GINS4, MAGOH, ANAPC5, FBXO43, BUB3, JAG2, CDC23, ALB, PBRM1, HRAS, FANCF, RUNX1, BAX, ERBB2,
SARS1, PPIA, UBE2H, SF1, CD5, TLR7, BRIP1, TRIM5, ZEB1, RB1, ELOA, MMUT, XRCC4, FBXO17, GSTA3, CDC73, GSTA4, GSTA2, OGT, PTPA, GSTA1, NUP93, MED1, IFNA2, ACE2,
GTF2H4, THOC5, SMC3, PRMT5, MYB, SLBP, NIPBL, KRT7, APOBEC2, CDH1, SNRNP200, LSM11, GLE1, ARID1A, MSH4, ISG20, SAFB, CTR9, DNA2, MED13, ACP3, PRPF18, DNMT3B, UNG, RNASEL,
HLA-A, DDX23, KRT20, SMARCE1, MED23, ALPP, PRPF6, NHP2, ALPG, SF3A1, ALPL, FEN1, CBX7, APOBEC3B, MDC1, NUP155, ACTL6A, SRPK1, SRC, UBE2K, ERCC2, FBXW7, ATXN7, IL6, LIG1,
KPNA2, NONO, VHL, CCNH, UIMC1, DKC1, RNF2, AFF4, NOTCH1, ELL, FUT3, DGCR8, MGAM, ALK, DDX5, FANCE, NPC1, LARP7, EIF4A3, ZEB2, CDK4, CSTF3, CCNC, U2AF1, CSF2,
CUL4A, FANCL, HSP90AA1, CTCF, RBBP4, AHCTF1, NANOG, CD19, SUPT6H, PDGFB, BCKDHB, PRF1, CTSS, TICAM2, CDC7, ANAPC10, LEO1, CLK1, BCL10, SF3B2, GEMIN5, HFM1, HUS1, MCM3, KLK3,
SENP1, SLX4, HSPA8, RAD21, TGFB1, RO60, TOP2B, IFNB1, CARTPT, MLANA, SH2D3C, USP7, SSB, MAVS, WDHD1, AURKB, HNRNPK, CBX5, HBG1, CASK, RCOR1, NXT1, TSG101, CCNT2, CALM3,
CALM2, CALM1, NOP10, IL1B, SNRPN, APOBEC3A, AFP, NOP58, KHDRBS1, MCM4, NCOR1, CREB1, PSPC1, NEDD8, NRAS, SSRP1, MYBBP1A, STRAP, MED19, MCM10, CBX8, PRIM1, SMC1B, DBF4, SYCP2,
FUT4, STAG3, CCNK, STAT2, MCM6, WDR5, MTA3, RRM2, EWSR1, HNRNPA2B1, ZNF629, BCL6B, ZNF569, ZNF763, ZNF501, RAD18, ZNF44, ISG15, CD7, HSF1, ANAPC4, TLR9, NEDD4, NPAS4, TIA1,
STAT3, TOP3A, GYPC, SMARCC2, SNW1, PHAX, GEMIN4, MLH3, HEXIM2, MLLT1, AHR, LSM10, BCR, FUS, PALB2, SMARCA1, MKI67, ZNF436, SUV39H1, RECQL4, KDM1A, MALT1, ZNF135, GEMIN6, CCL5,
ANXA5, CD40, SRSF3, RRM1, ACTG1, PNN, HOXA9, SAP30, YEATS4, APOBEC3C, BCL2L1, MXD4, CASP8, CD209, NOP53, SF3B1, BCL2, NUP35, PIAS1, HLA-C, HNRNPF, MED26, KMT2B, EGFR, PSMD14,
HIPK2, CPSF2, DHFR, SYNE3, NUP50, FAAP24, LYZ, CLSPN, TFIP11, NTSR1, TSPO, CAND1, PIAS4, DNMT1, SATB2, CBX4, ASH2L, TMBIM4, AAAS, MSL3, PAX2, HLA-DRB1, MCM5, CTBP1, RPA3,
NF1, IL7R, MYOD1, POMC, MEIS1, DUT, AGO2, GNL3L, NUP85, PTGS2, RMI1, XRCC3, BUB1, PMS1, AIRE, RAD51C, GZMB, EIF4E, MCCC1, HNRNPL, PTPRC, NFKBIA, MAPT, IL17C, BAZ1B,
ACHE, TIPIN, ZFPM1, SRSF5, TOR1A, NOP56, NABP2, HBA2, XRCC2, RYBP, CASP6, CPSF6, CD33, CTNNBL1, LCK, POLR2A, PNISR, CD40LG, DDX46, ACTB, MED15, CCL2, MECP2, PHC1, BBOX1,
HBA1, IL10, CD86, EP400, CWC25, PGR, XPO5, IRF7, ZNF222, NPC2, HDAC4, BIRC5, RBPJ, NOP2, NPAT, USP15, TNFSF10, TENT4A, UBE2D2, EIF2S1, RUVBL2, NGF, DMC1, IRF1, SEH1L,
SAMHD1, ARID3A, RUNX2, THOC1, F8, SENP3, RELA, SIRT1, SART3, UBE2I, SGF29, SAP18, NES, NUP205, MXI1, NUP160, CCND2, HEY1, ISYNA1, MTOR, RECQL, B3GAT1, ACOT1, PAX5, CTLA4,
G6PC1, BCL11B, CENPV, BCLAF1, ZCCHC7, WT1, ENY2, CUX1, RPL5, DNASE1, MED16, NUP50P1, RUNX1T1, NELFB, TERF2, VDR, CLOCK, UPF2, MMP10, WDR82, CHGA, ACKR1, NCBP2, CDSN, TXNL4A,
GEMIN7, FASLG, MTF2, PTEN, CTC1, ANG, SFPQ, HCFC1, RNF8, KPNB1, MYD88, UBE3A, LIG3, GFAP, APOBEC3D, CDKN1B, HNRNPM, CBX2, JARID2, MYOG, REV3L, HOXD9, ICAM1, RGPD1, MSH5,
BCOR, SYMPK, E2F4, PQBP1, UBA2, TG, PLRG1, MNX1, PABPC1, EBNA1BP2, KHSRP, KAT7, HIF1A, ARID1B, MYCN, MCM8, GFI1, AKAP8, CD80, KMT2A, BAZ2A, PCF11, ATXN1, SRSF4, CCND3,
CDC34, DHX9, TNPO3, ELL2, SP140, YBX1, CDC25A, UPF1, SUDS3, ABRAXAS2, TCF3, RRN3, SRRM2, TCERG1, FTL, SMNDC1, CSTF1, SOX2, BLM, MAD2L2, AIMP2, CISH, BCAS2, KAT2A, RAD23B,
PABPN1, CENPF, ITGA2, POLR1A, REV1, NELFA, SRY, FTH1, PRPF31, DECR1, PPARG, PRPF40A, KPNA1, CYP1A1, SRSF9, LGALS1, CENPS, CALR, ZBTB7A, DYRK1A, ZHX2, CDX2, ZNF384, SCML2, HORMAD1,
MEN1, POLL, LGALS3, COPS2, CD44, GP5, TNPO1, CXCL8, KDM2B, BRWD1, PES1, BABAM1, FGF2, TADA2A, FOXP3, TADA3, DRAP1, RMI2, GFI1B, PRPF4, MED31, GEN1, EIF6, SSX1, MRGBP,
DNMT3A, SOS1, GCG, XRCC1, PTHLH, SYCE2, MED8, PPP1CA, KLF4, EGR1, TRIM24, SYCE1, ZNF346, WEE1, ZNF521, SALL4, SNRPD2, PRMT1, RAB40AL, CR1, ETS1, CCNL1, CCR7, AFF1, USP39,
RNMT, PBX1, ODC1, HDAC5, USB1, RP9, RBBP8, LSM2, GZMA, NMD3, CIZ1, TRIM22, CHD1, SETDB1, BTK, NXF3, SRPK2, SMARCAL1, HIC1, CUL3, CD276, RPL11, DTL, HEY2, SNRPE,
REST, VRK1, DBR1, DDX39A, L3MBTL1, SERPINB6, RNGTT, DDX21, DDX56, CASP8AP2, FAN1, MAS1, TRAF6, SREBF1, PLA2G4A, STRA8, E2F6, VPS4A, KRT5, L3MBTL2, CASP2, MIB1, ANK1, MEPCE, MED14,
CD69, IPO7, IL4, BLNK, NRM, MED6, CDK19, AMACR, TLR4, CHD3, SARNP, LSM7, DNAJB1, WRAP53, TLR2, SMC5, ACE, NFAT5, HNMT, THBS4, TRIM27, PURB, LAT, RAG2, GOT2,
DMAP1, HMGB1, SF3B4, E2F5, SCX, IFI16, PIAS2, HMGA1, NOL6, RNF168, NSMCE2, SOCS3, LYN, APOB, MPO, BOP1, HBZ, TFE3, SNAI1, ILF3, NXF2B, NXF2, FANCG, CLEC10A, PLK2,
RPA4, MED21, HTT, IL7, LSM1, OAS1, TLE1, SNRPC, WIPF2, PHF19, GATAD2B, CD27, PPIG, CBX6, REC8, PCGF1, AGO1, DDX1, THRAP3, KDM6A, CARD17P, LCP2, MCPH1, NUP54, CD22,
PSME3, IGF1, CBFA2T3, PLAT, ITPR3, VAV1, PRMT2, SMAD2, CD2BP2, TGS1, AKAP8L, CTSB, MYCL, PCBP2, SOD2, GOT1, MED10, F2, GEMIN8, MAP2, RECQL5, RBM25, SURF6, SS18, DEK,
HNF4A, BANP, MND1, IFIT1, PRM1, POLH, CIITA, TDG, IGHV3-30, CTSK, CD81, RNF31, CALCA, TNP2, ADAR, MBD3, MCRS1, CSNK2A1, LEF1, MED13L, MECOM, MVP, PHF21A, UBE2N, EP300,
DEDD, PRPH, MED7, NUP37, CWC22, ZNF74, DCTN1, MAPK8, FAAP100, PTH, SST, CENPB, SEC13, IL3, CDK11A, EIF4G1, TRIP13, PHF1, CASP9, XRN2, NAB2, TOPORS, LTC4S, SKI, PDCD11,
H2AZ1, TLE5, LSM4, MED17, SAP30L, SBDS, CDC26, TCEA1, ITGAM, PIAS3, NOLC1, SART1, PUF60, EML1, PIWIL1, TEX12, IFNL3, SNU13, RPAIN, ARPP21, MTBP, PHF10, DDX6, EVI2A, PTMS,
FUT2, TXN, BRD7, UBE2T, EBF1, SLC5A5, CXXC1, GUSB, CCL4, PIF1, CALB2, IL1A, DARS1, ALYREF, MNAT1, SPSB3, WDR12, DES, MLF1, AQR, ITPR2, CARM1, KLF1, NOL7, KLF10,
ETV6, TLE2, CRNKL1, EFNA5, CALCOCO2, TNPO2, HSPA2, WARS1, SMC1A, RCC1, TNFRSF1A, PINX1, PCLAF, MAP4, AS3MT, ID2, CTSL, KIF9, GADD45A, CXCR4, RPL7A, HCK, TWIST1, PHB1, HES3,
PRMT7, SP1, NAT10, MYEF2, IFIT2, ZRANB2, MANF, SNRPA1, P3H4, USP18, ZNF331, POU5F1, COPS3, CXCR3, RIPK1, PRP4K, RBM8A, CTRL, JAK2, RBM5, HLA-E, RBMY1J, DMWD, KPNA3, PHF5A,
USP22, CCNA2, PPEF1, DDB2, APOBEC4, TRIM28, RBM22, ANAPC13, CD163, UTP4, SIN3B, MDK, WAPL, PNMA1, PPIL1, AFF2, DMD, SENP5, CTCFL, GPR162, IRF6, MAMLD1, RAD51D, PKM, MTDH,
IRF4, RBBP5, FKBP4, GNL3, SETD1B, SNRPB, HNRNPH1, MAPK1, RNF111, PIP, PFKFB3, THOC2, HIPK3, ATXN7L3, CDC25C, MED29, TMEM11, SKIC2, BUD13, HELQ, BECN1, ADA, THOC7, ITPR1, FOXK2,
CD3D, ZNF638, CTBP2, SMAD3, TARDBP, MED24, SIRT7, TAX1BP1, APTX, GTF3C1, HINFP, SYK, ATAD2, BTAF1, KRT8, CENPE, OGFR, MAPK14, IFNG, LUC7L3, ERBIN, SRCAP, FKBP6, UBE2C, EVI5,
CAT, YTHDC1, TM7SF2, VEGFA, CYP2B6, REL, GATA3, ANXA2, HORMAD2, SSU72, AXIN1, RBM23, SETD7, GAPDH, SHQ1, SLK, RARS1, ICAM3, SOCS1, FN1, OGG1, MAU2, CD46, HSPG2, CDK6,
TET2, CENPC, NCOA1, HNRNPUL1, MNT, DDX39B, TUBA1A, SON, G6PD, ARID4A, ABL1, ACIN1, ZNF423, FGFR1, FOXG1, DPY30, TH, ATG5, KNTC1, PLA2G1B, CCNE1, NAA35, NDC1, XPOT, RPP38,
RNASEH1, NDN, BOLL, PCCA, DHX16, TNKS, TCEA2, IFITM3, WDR77, HES5, RPS6, ELP3, DPF2, UBA1, RBSN, SPI1, E2F7, POLR2F, MBP, XAB2, MET, TRA2B, NHEJ1, ARID2, CLEC3A,
CCNA1, EXOSC4, NUP188, APOBEC3H, NBPF1, RBM14, MITF, TIMELESS, HIC2, ZNF239, ZNF233, BRMS1, SALL1, CCL13, IL2RA, ING1, SKIC8, MIR21, CKAP2, TTF1, UBE2M, ABCB1, NME2, BRMS1L, BRD2,
SNAI2, LMO7, CCL4L2, EEF1G, MAK16, SKAP2, TLR8, CCR2, GGT1, INCENP, GRN, SAFB2, UBE2A, HES6, TFRC, CLEC2B, PTGS1, POP4, GNRH1, UTP20, PPP1R10, SHMT1, CD83, MED25, CEBPD,
CNN1, GATA2, GH1, CSTB, USH2A, RBM15, GPS2, MYBL2, TTK, CCL4L1, MUC1, TAF10, NCOR2, LMO2, ALKBH5, MMP9, MAML1, PCGF6, NPRL3, PPP1R15A, WNT10A, SH3BP5, NOM1, TBX21, CCNL2,
CBX1, FGD1, G3BP1, NFX1, USP44, DDX17, NFIC, TMEM54, KAT14, ACTL6B, TAF6, ERN1, SNN, NELFCD, BACH2, PRL, BEAN1, NUP210, TRAC, SRSF10, MMP11, MOV10, TICRR, UBN1, GH2,
AGFG1, NME1-NME2, NFIX, AFF3, POLE3, IFNAR2, FLVCR2, MED30, LEP, BCL11A, UTP18, CST3, PRM2, MEI1, ZNF350, SPATA22, RBM4, CPSF4, ITK, SMPD1, TYMS, TF, KRT14, UBE2E3, FGF1,
TXNL4B, TRH, DR1, PELP1, WTAP, IFNA17, RXRA, PCID2, UPF3B, FYN, GRB2, TAL1, TAF1L, CHD7, NKX2-1, KIFC1, RAD54B, MCM9, IFITM1, TTC4, RGPD5, RGPD6, GATAD2A, SEC63, CTSH,
PKLR, NSD2, NCOA2, SPOP, COLQ, FGFR2, HSF2, FANCB, CDKN2AIP, BRDT, PCBP1, PRCC, REN, MBD4, HSPA1A, DTYMK, CBX3, GPR148, P4HB, PIN1, FURIN, KDM5B, ATP1B4, MAP3K5, PRMT6,
CD74, HSPE1, PVR, BCHE, PPP2CA, STAU1, DNAJC7, RBM15B, SGO1, YAF2, NT5E, BDP1, TSPYL2, ING4, PTCH1, PSMD4, TSN, GGT2P, ME3, RRP1B, TLX1, SERTAD3, RPL22, CDCA5, SFMBT1,
GPR146, HPD, CUEDC2, TADA2B, ESCO2, FKBP2, ZPR1, TLE4, ASF1A, MLLT3, BGLAP, FKBP5, RELB, HMGA2, CCNB2, MB, IL24, KNG1, THOC6, BCL2L11, CXCL9, DOT1L, NFIB, TIAL1, EIF4EBP1,
COPS6, TBX2, ELAVL1, SIAH1, ZBTB4, SLC6A4, PPP1CB, PHF8, WDR46, LRWD1, POU5F1B, TRAF3, POLR1G, PHF6, SNAI3, MARCHF7, MED28, CEBPB, PLCG1, FASN, NFIA, FHIT, STRA13, CD52, ID1,
PPID, AMH, CLEC4M, OSBP, FRY, TMPO, USP37, ASCC3, IDO1, SIM2, FKBP9, PSEN2, CSDE1, CNOT7, GTF2H5, RET, NPM2, BATF, TGIF2, CCAR1, TCL1A, RACK1, AREG, E2F8, PPP1CC,
SMAD4, DEFB1, MAX, GLI1, RRS1, CX3CL1, ATAD5, UBD, PLK4, AK6, REM1, PTPN11, DDX42, ORC3, RABL6, CRP, MBTD1, HBB, UBL5, RAG1, WBP4, APBB1, USP1, TMBIM6, MAG,
TFCP2, ASPSCR1, MAF1, SP6, RASSF1, DCAF1, MBNL1, RBBP6, RBL2, IL18, PSMD3, RPS6KB2, CHAT, ATN1, OSBPL8, TYR, PDGFRA, IRF2, LAMP1, DIS3, TCOF1, SMPD2, NR5A1, NR3C2, FKBP7,
IGF2, FKBP3, EME1, IFNAR1, TRIM15, PCNT, FRG1, NUPR1, ZNF263, NAA38, CDK2AP1, NECTIN1, TBK1, PPY, SQSTM1, PPAN, MBD3L1, MBD2, CRADD, ITPK1, HMGB3, NFATC2IP, MED27, PI3, DCP1A,
IL15, MAFG, TDP2, HELB, RRAD, GPX1, IFNA21, GPKOW, PAX8, KIF4A, UBE2B, STING1, INO80B, HDAC11, PER2, SSBP2, MORF4, UBE2L3, INTS11, ACBD3, VCAM1, CAPN3, SRF, DNAJC2, CUL7,
TMEM43, HAND1, IL17A, VRK2, FLT3, ING3, BTG1, RPL30, KITLG, APEH, COPS7A, RBMY1B, LUC7L2, MBNL2, THEMIS, DDX24, EYA1, SIRT2, MSX1, B2M, NOS2, KMT5A, DPF1, KIR3DL1, RAVER1,
TMC8, PIK3C2B, HTN3, USPL1, HNF1A, SSX2B, FOXM1, CD6, FADD, SGPL1, TNFRSF14, JUND, KIF5B, EIF2AK2, CNGB1, POLR2L, CHFR, MUTYH, RNF20, PLP2, MAF, CFTR, CCR3, KDM5A, ETV4,
CHEK2, DCK, TRIM25, PSMA7, SNIP1, KRT18, ALDOA, CRYGD, MAPK9, PRPF38A, INSR, SF3B3, C1QBP, RASSF2, AP1M2, LSM6, ANXA1, LATS1, ESR2, TFF1, MED9, CTDNEP1, SOX9, IRF9, AP2M1,
RPAP2, HLTF, RBMY1F, MAGEA3, NCOA6, USP28, XRCC5, UBA52, IKBKB, ZRSR2, DUX4L8, PIK3CA, CDK5, EGLN2, DDA1, SCNM1, EZH1, FAM111A, ATF5, PRKD1, TEP1, HSPA1B, ALG11, PRPF40B, NAP1L1,
EOMES, CUL4B, MPG, CDK13, TXNDC9, ARK2N, AEBP2, MYF5, CANX, KDM6B, GPR160, SYCP2L, CETN2, ZCRB1, SERPINA4, MAEA, SERPINB1, FOXO1, FOXA1, BAZ1A, CAV1, POLR2G, PARG, BRAP, IDH1,
TAF12, CXCL12, IGKV3-20, SPIN1, MIR22, HMBOX1, APOBEC3F, CDK12, HIPK1, REXO4, CSTA, ELF4, RUNX3, HOXD4, LGALS7, MRI1, SREBF2, LRP5, DNAJA1, PPP4C, NUF2, CYP2E1, MCMBP, METTL3, GPX4,
APPL1, SINHCAF, NASP, CXCR5, PMF1, POLA1, MSX2, DUX4L6, ANAPC2, RNF212, BDNF, MUC5B, ERH, PLEK, TAF15, JAK1, FOXP1, REEP5, NEIL3, MXD1, UBR2, DDX11L8, NBPF10, NSUN5, TCHH,
CRY2, BUD31, DCTN2, MEF2C, SPEN, FLI1, HLA-DPB1, GAST, TYRO3, HBG2, STX8, SSBP1, PTGDS, DHX36, PPBPP1, BICD2, ANKLE1, TRIM9, RPS19, ABT1, PAK2, PPP1R12A, DPF3, E2F1, PPIB,
SMARCD2, LSM5, PNMA2, TSPYL1, SMG1, NEK1, RPS9, NEUROG2, DNM2, CX3CR1, ELK1, TOR1AIP1, NPLOC4, CXCR2, MBIP, TAC1, APP, NPPA, ID3, FKBP10, MORC3, INTS3, RCE1, DDX11, RAD51B,
AGPAT2, WDR83, RTEL1, PMEL, BIRC3, KMT2E, DHX58, KLRK1, SELENOI, SAG, NOAZFP, CD99, ENTPD5, NRG1, PAX7, THY1, NOC3L, EZR, PDLIM7, ZBTB14, TRIM37, USP36, PLCG2, MPIG6B, KLHL2,
SERPINB3, CKAP5, HMGB2, AKAP1, CDC40, CTSD, UBE2W, EFCAB6, SMC2, L3MBTL3, TNFRSF1B, DSE, TAF1, ISG20L2, ARF3, PLG, SKIL, G2E3, TYK2, ELOA2, EIF2AK3, PRDM14, TRIM10, ESCO1, NUP43,
SET, E2F3, NYNRIN, DBT, TMEM18, RPS6KB1, RBFOX1, CASP7, ID4, DEAF1, NPS, RAB1B, NPAP1, WBP11, TAF7, SENP8, SIRT6, ERBB4, NLRP8, IRS1, SNUPN, ANAPC7, MIR93, VCP, EEF1A1,
LDLR, GTF2I, GABRB3, TRIM26, CCR6, MAML2, PDE6D, NR1D2, CBL, RANBP3, ITGAE, IMMT, EVI2B, EXOSC5, PA2G4, INIP, FH, CPEB1, DCC, CD24, NSUN2, PPP5C, UNC93B1, MAML3, AHCY,
CHKA, HDAC7, VIP, ZIC1, ZNF512, PGK1, PIDD1, NMT1, RLIM, GSK3B, TSEN54, WDR43, UTP15, NUFIP1, DCAF13, NOL10, INTS6, SKA3, TBL3, ZNF827, SUPT20H, ISCA2, SUPT7L, RNPC3, MRC1,
GLYATL1, SKA1, SERPINA6, TERF2IP, RRP36, ACTR8, BMS1, INTS9, TAF9, ACTR3B, KAT8, NFRKB, KNL1, MBD3L2, TEX11, INTS4, SKA2, WDR33, YEATS2, DAZL, SRRT, POLE4, ACD, INO80C, ZNF106,
TP53BP1, LRRC41, C9orf78, CLEC3B, BAP1, BLOC1S4, MIS12, RFWD3, ELF5, TPSG1, ING5, NDC80, SAXO6, MEAF6, PSMD13, TUG1, ZFHX4, CCDC134, PPP1R7, TEN1, SSBP3, SIRT4, SFR1, SWI5, SCAF8,
SIRT5, USP4, SP3, PUS3, IWS1, IKZF1, PHF12, SS18L1, PIMREG, BRD1, ING2, FOXP4, BPTF, POLR2I, TAF9B, ASB6, POLD1, LAMTOR2, CSTF2T, LDB1, RBFOX2, RBBP7, ZGPAT, NOCT, TRIP6,
INTS7, FETUB, PSG8, ZFP62, KMT5C, BCL7C, MTRF1, RSRC1, HDAC10, ZFPM2, TECR, SLX4IP, INTS12, UTP6, ZSCAN4, SMC6, EYA3, PARN, PPM1G, INTS1, DOCK11, DHH, TCF12, SLC39A2, KAT6A,
CCNB1IP1, HIPK4, GGNBP1, ANKS1B, ZNF83, NEIL1, SUB1, GARIN3, VBP1, RUVBL1, TENT4B, BRD9, HLA-DQA1, CEACAM3, PRR14, GDF6, BCL7A, BRD3, TELO2, WSB1, N4BP1, TTI1, RPS5, RPL7, ST3GAL1,
GINS2, SCIN, SAE1, BRPF3, CRX, FAM9B, FAM9A, ST6GALNAC3, SLC39A4, ALKBH1, DHCR7, CECR2, SNHG29, KLRC3, BICRA, ZFP36, GPI, WAC, PPP1R10P1, NELFE, URB2, RPP14, EGR2, MCAT, APEX1,
CHERP, SFTPA2, MIR223, NIP7, POLR2E, MORF4L2, PRDM9, CGGBP1, SLC35B4, SIRAL1, USE1, GGH, TBL1XR1, RRP12, PKNOX1, TET1, ACYP2, MBNL3, GMIP, ACYP1, CHRAC1, RPL34, FAM9C, CLK3, CFAP20,
NABP1, PIEZO1, PIH1D1, NXF5, SUN5, CITED4, RBM28, SUCO, MIR192, G6PC2, RAX, TBX3, LCN2, GGA2, LSM3, UBR5, JDP2, RRH, MPZL2, TSGA10, ZNF217, NANS, SENP6, RPAP1, POLB,
UNC50, LPP, ZBTB8A, ZBTB5, ASB5, CNBP, PYCR1, DUSP11, MPHOSPH10, CDKL5, KCTD5, ADARB2, PHGDH, COMMD1, PPIH, PYM1, MLIP, ATXN3, RNF38, SP110, TCEANC, DHX30, FBN2, ANAPC16, IGH,
FOXK1, H1-7, ZNF99, CUX2, HSPBP1, PLCB1, SRRM1, SOCS2, TDP1, C4A, ZNF668, BRPF1, EEF2, HERC5, POLN, SETX, STC1, MUC2, REXO1, OR13H1, SPAG11A, SOX17, KLHL7, TAB1, GIGYF2,
GTF2F1, TFAP2C, VNN1, CCL14, FBXO44, OSBPL3, PITX1, OR10R2, RAI1, ASB11, SCN4A, PWP1, PRX, SBK1, USH1G, ZNF354A, TCF7, RNASEH2B, MED18, MAN1C1, SPAG11B, TPM2, SOCS6, SIRT3, PPM1A,
INTS5, MAD2L1BP, UBE2E2, ALX1, MUM1, TRPV1, EGLN3, GLI2, SHOC1, ZNF154, LRPAP1, CLPX, ARL6IP4, DCLRE1A, GTF2H1, WDR20, ELOA3P, NSRP1, ELP4, RCL1, TPH2, FBXO40, JUP, CDK10, SLC39A3,
AMD1, MEIS2, BABAM2, GLCE, NKX1-1, MAP6D1, RIOX2, RTN1, ATP5ME, JTB, POLD3, ASAP2, STAG1, CHRNE, GEM, SLC17A5, TBX18, B3GNT5, FAM50A, ZMYM6, FLT3LG, RPL7P32, ARIH1, TRIM61, UBOX5,
DNAI4, TASOR2, OR4C6, BTNL2, BHLHE22, HMX3, RBM11, ADRM1, TBX20, H1-6, IL19, ZNF143, TLE6, TRIP4, GTF2H3, LIF, RPS6KA5, PJA1, GPR132, CLPSL1, MCC, SESTD1, KDM3A, AGA, MFSD2A,
HAT1, RPRD1A, RPRD2, ZBTB45, TOX3, TMEM109, ATOH1, NDOR1, ZNF169, MRPL36, MARCKSL1, MVD, ZNF77, ASH1L, TNIK, DNAJB14, KCNH6, WNT2, A2M, ZMYND11, PGK2, TOX, NEFM, HOXB3, PSKH1,
DNMT3L, FTO, NCOA4, TAF1B, MBD1, ALKBH4, UTP3, NR2E3, ESRP2, KRIT1, CHORDC1, HNRNPH2, AGTR1, LECT2, H1-3, ANKLE2, POLM, NAB1, BSCL2, PDAP1, SLA2, PYGO2, CA4, S100B, CCAR2,
RD3, KLF16, PANK3, PPP2R1A, IKZF3, FBXW10, TRPA1, RNF13, NSFL1C, EPM2AIP1, HOXA2, PLPP7, JRK, DAP, PFAS, STRBP, SSPN, ZNF473, ZC3H12D, EAF2, BYSL, MIR146A, SLC6A16, CRIPTO, FBXW5,
ZIC4, JAKMIP1, ELL3, PDCD2, LUZP4, SAP25, ASB2, PAG1, EXOSC8, METTL14, PSG9, RANBP9, SLC6A9, HESX1, PNLIP, MBD6, RANBP10, RPP21, PRAME, VPS72, MAP3K7, PLA2G4D, WNK3, UBE2G2, SMG6,
TAF3, BRI3BP, PARP14, FOXN3, RBM10, PEG3, SOX21, GDF3, HDAC6, PTER, ARK2C, SLC6A13, ZCCHC12, RPS27A, ECI1, POLE, RPL26L1, CBLIF, NEIL2, SLC39A1, PLAG1, ZC3HC1, DPY19L3, CFD, RDH11
